Organism: Mus musculus
Source: DIANA-TarBase v9

Targets supported by HITS-CLIP (1):
- Pkm (pyruvate kinase, muscle)

microRNA: mmu-miR-7228-5p
